# Small Cell Osteosarcoma

Organism: Homo sapiens
Source: Harmonizome dataset DisGeNET Gene-Disease Associations
Set type: disease
Association: gene-disease associations curated from genetic association studies
Measurement: genetic association by data aggregation from genome-wide association and other genetic association studies

Genes (13):
CREB3L1, CD99, BCOR, FLI1, SATB2, TP53, PAX7, FLII, FUS, CIC, DUX4, EWSR1, SPARC

Link: https://www.disgenet.org/browser/0/1/0/C0279622
